Organism: Mus musculus
Source: Gene Ontology annotations
Aspect: molecular function
Evidence codes: IDA direct assay; IEA electronic annotation; ISO sequence orthology; ISS sequence or structural similarity

Genes annotated directly (1):
- Cd160 (CD160 antigen): enables, ISS; IEA; ISO

Complexes and other annotated entities (2):
- CD8alpha-beta complex: enables, IDA PMID:22081144
- CD8alpha-alpha complex: enables, IDA PMID:22081144

Further genes annotated to more specific terms (2):
Klrd1, Ctsh

GO term: activating MHC class I receptor activity
Combining with a MHC class I protein complex to mediate signaling that activates a lymphocyte.
Identifier: GO:0032397
Parent terms: is a MHC class I receptor activity
Child terms with annotated genes: HLA-A specific activating MHC class I receptor activity (2)
